Organism: Homo sapiens
Source: miEAA, MNDR precursor

microRNAs (1):
- hsa-mir-27a

microRNA set: Carcinoma urothelial
